Organism: Homo sapiens
Source: Enrichr library Rare Diseases GeneRIF Gene Lists
Set type: genes associated with a disease
Resource: https://www.ncbi.nlm.nih.gov/gene/about-generif

Genes (11):
GCK, SLC19A2, PDX1, KCNJ11, GATA6, EIF2AK3, SLC2A2, ABCC8, IER3IP1, INS, GLIS3

Gene set: Permanent neonatal diabetes mellitus
